# neutropenia

Organism: Homo sapiens
Source: Enrichr library OMIM Expanded
Set type: genes associated with a disease
Resource: http://www.omim.org/downloads

Genes (84):
- ADCY1 (adenylate cyclase 1)
- ADCY2 (adenylate cyclase 2)
- ADCY5 (adenylate cyclase 5)
- ADORA2A (adenosine A2a receptor)
- ADRB2 (adrenoceptor beta 2)
- AHR (aryl hydrocarbon receptor)
- AIP (AHR interacting HSP90 co-chaperone)
- AKAP13 (A-kinase anchoring protein 13)
- APC (APC regulator of Wnt signaling pathway)
- ARHGEF4 (Rho guanine nucleotide exchange factor 4)
- ARNT (aryl hydrocarbon receptor nuclear translocator)
- AXIN2 (axin 2)
- BUB1 (BUB1 mitotic checkpoint serine/threonine kinase)
- CAV1 (caveolin 1)
- CAV3 (caveolin 3)
- CCND1 (cyclin D1)
- CDK1 (cyclin dependent kinase 1)
- CDX2 (caudal type homeobox 2)
- CEBPA (CCAAT enhancer binding protein alpha)
- CGA (glycoprotein hormones, alpha polypeptide)
- CREB1 (cAMP responsive element binding protein 1)
- CREBBP (CREB binding lysine acetyltransferase)
- CRHR1 (corticotropin releasing hormone receptor 1)
- CSNK2A1 (casein kinase 2 alpha 1)
- CSNK2A2 (casein kinase 2 alpha 2)
- CTBP1 (C-terminal binding protein 1)
- CTNNB1 (catenin beta 1)
- CXCR2 (C-X-C motif chemokine receptor 2)
- DRD1 (dopamine receptor D1)
- DRD2 (dopamine receptor D2)
- EGFR (epidermal growth factor receptor)
- EP300 (EP300 lysine acetyltransferase)
- FCGR3A (Fc gamma receptor IIIa)
- FOS (Fos proto-oncogene, AP-1 transcription factor subunit)
- FUS (FUS DNA/RNA binding protein)
- G6PC3 (glucose-6-phosphatase catalytic subunit 3)
- GFI1 (growth factor independent 1 transcriptional repressor)
- GIPC1 (GIPC PDZ domain containing family member 1)
- GNAI2 (G protein subunit alpha i2)
- GNAQ (G protein subunit alpha q)
- GNAS (GNAS complex locus)
- GTF2B (general transcription factor IIB)
- HAX1 (HCLS1 associated protein X-1)
- HDAC2 (histone deacetylase 2)
- HMGA2 (high mobility group AT-hook 2)
- HNF1A (HNF1 homeobox A)
- HNF1B (HNF1 homeobox B)
- HNF4A (hepatocyte nuclear factor 4 alpha)
- HSP90AA1 (heat shock protein 90 alpha family class A member 1)
- IGF1R (insulin like growth factor 1 receptor)
- IQGAP1 (IQ motif containing GTPase activating protein 1)
- JAK1 (Janus kinase 1)
- JAK2 (Janus kinase 2)
- KPNA2 (karyopherin subunit alpha 2)
- LAG5 (Leukocyte antigen group 5)
- LHB (luteinizing hormone subunit beta)
- LHCGR (luteinizing hormone/choriogonadotropin receptor)
- MEN1 (menin 1)
- NCOR2 (nuclear receptor corepressor 2)
- NFKB1 (nuclear factor kappa B subunit 1)
- NHERF1 (NHERF family PDZ scaffold protein 1)
- NR2F1 (nuclear receptor subfamily 2 group F member 1)
- OPRD1 (opioid receptor delta 1)
- PIK3R1 (phosphoinositide-3-kinase regulatory subunit 1)
- PLAG1 (PLAG1 zinc finger)
- POU2F1 (POU class 2 homeobox 1)
- PPARA (peroxisome proliferator activated receptor alpha)
- PPP2CA (protein phosphatase 2 catalytic subunit alpha)
- PRKACA (protein kinase cAMP-activated catalytic subunit alpha)
- PTGIR (prostaglandin I2 receptor)
- PTK2 (protein tyrosine kinase 2)
- PTPN13 (protein tyrosine phosphatase non-receptor type 13)
- PTPRK (protein tyrosine phosphatase receptor type K)
- PTPRU (protein tyrosine phosphatase receptor type U)
- RELA (RELA proto-oncogene, NF-kB subunit)
- RGS18 (regulator of G protein signaling 18)
- SMAD1 (SMAD family member 1)
- STAT3 (signal transducer and activator of transcription 3)
- TFAP2A (transcription factor AP-2 alpha)
- THRA (thyroid hormone receptor alpha)
- TSHB (thyroid stimulating hormone subunit beta)
- TSHR (thyroid stimulating hormone receptor)
- VIPR1 (vasoactive intestinal peptide receptor 1)
- WAS (WASP actin nucleation promoting factor)
